Organism: Schizosaccharomyces pombe
Source: PomBase single-locus phenotype annotations

Genes whose perturbation gives this phenotype (1):
- klp2 (kinesin-14 family minus-end directed microtubule motor Klp2): klp2-tail (partial_amino_acid_deletion, Not assayed or wild type, Western blot assay) PMID:19430466; klp2-motor (partial_amino_acid_deletion, Not assayed or wild type, Western blot assay) PMID:19430466

Phenotype: abolished microtubule bundle formation
A cellular process phenotype in which microtubule bundle formation, which normally results in a parallel arrangement of microtubules, does not occur.
Identifier: FYPO:0006343
Synonyms: abolished microtubule bundling; microtubule bundle formation abolished
Parent terms: is a abnormal microtubule bundle formation
